Gene list: nap1l4
Organism: Homo sapiens
Source: Harmonizome dataset GeneRIF Biological Term Annotations
Set type: biological term
Association: gene-biological term associations from literature-supported statements describing functions of genes
Measurement: association by literature curation
nucleosome assembly protein 1-like 4. This gene encodes a member of the nucleosome assembly protein (NAP) family which can interact with both core and linker histones. It can shuttle between the cytoplasm and nucleus, suggesting a role as a histone chaperone. This gene is one of several located near the imprinted gene domain of 11p15.5, an important tumor-suppressor gene region. Alterations in this region have been associated with the Beckwith-Wiedemann syndrome, Wilms tumor, rhabdomyosarcoma, adrenocortical carcinoma, and lung, ovarian, and breast cancer. [provided by RefSeq, Jul 2008] (NCBI Entrez Gene Database, 4676)

Genes (6):
- DCN (decorin)
- DGKZ (diacylglycerol kinase zeta)
- OSBPL5 (oxysterol binding protein like 5)
- NAP1L1 (nucleosome assembly protein 1 like 1)
- NAP1L4 (nucleosome assembly protein 1 like 4)
- NAP1L2 (nucleosome assembly protein 1 like 2)
